# MPHOSPH9

Organism: Homo sapiens
Source: Harmonizome dataset Pathway Commons Protein-Protein Interactions
Set type: interacting protein
Association: protein-protein associations from low-throughput or high-throughput protein-protein interaction data
Measurement: association by data aggregation

M-phase phosphoprotein 9.  (NCBI Entrez Gene Database, 10198)

Genes (138):
CEP192, FUBP3, PAK4, CCP110, TRIM37, OFD1, LZTS2, RAD50, EIF4ENIF1, MIPOL1, RASAL2, TCEAL1, PGAM5, BUB3, PLEKHG1, CYLD, TJP2, PLEKHA7, GTSE1, PDZD11, POLR2E, GIGYF2, CS, YWHAZ, KIAA1671,
SIPA1L1, CCDC85C, PPFIA1, NINL, CEP89, MIA3, ERC1, POLR1C, LIN7C, KCTD6, CEP72, SPICE1, ANAPC1, PALS1, SVIL, PLEKHA5, CPAP, TRIM27, MPDZ, PKP4, SEC16A, OSBPL9, OTUD1, ECPAS, SIPA1L3,
JCAD, TCEAL4, MOB1A, NET1, CCDC88C, NME7, MRE11, PKN2, FARSA, USP4, CCDC77, USP7, AMOTL2, LATS2, PPP1R13B, SIPA1L2, CNTROB, APC, UBC, PLEKHA1, ENTR1, NUP160, SPRYD3, MAGI1, XIAP,
TRIP12, AMOTL1, KIAA1549, IVNS1ABP, ALMS1, PATJ, TNRC6B, CSPP1, MYO6, CPVL, YWHAG, CTNNB1, TBKBP1, SEC61A1, GRIP1, BAG2, CGN, RADIL, USP11, ZNF24, KEAP1, AMOT, MYCBP2, SSX2IP, KIAA0930,
FBXO45, LIMD1, TCEAL2, TBK1, TP53, CEP295, NOTCH2, SORBS1, PTPN13, PHLDB2, OSBPL10, WNK1, RBM15, PARD3, GIGYF1, CEP85, CDC27, RAE1, NCKAP5L, TANC2, ATAD3B, AMER1, STXBP4, NUP153, PTPN14,
POLR1B, PCM1, NIN, NOTCH1, TP53BP2, USP54, PPFIBP1, POLR1A, TJP1, TCHP, EIF4B, BAG5, ANAPC5

Link: http://www.ncbi.nlm.nih.gov/gene/10198
